N-acetylglucosaminylphosphatidylinositol deacetylase activity (GO:0000225)
Mus musculus, miEAA, GO Annotations indirect mature

microRNAs (1):
mmu-miR-19b-3p
